Organism: Drosophila melanogaster
Source: FlyEnrichr library GO Biological Process GeneRIF Predicted zscore
Set type: genes predicted for the term from their co-expression with genes already linked to it

Genes (17):
- Axn (Axin)
- cnk (connector enhancer of ksr)
- disp (dispatched)
- dx (deltex)
- enok (enoki mushroom)
- fs(1)h (female sterile (1) homeotic)
- hang (hangover)
- hop (hopscotch)
- Ino80 (INO80 complex subunit)
- kug (kugelei)
- Mi-2 (Mi-2)
- nito (spenito)
- Nup153 (Nucleoporin 153kD)
- Polr2A (RNA polymerase II subunit A)
- psq (pipsqueak)
- Rok (Rho kinase)
- Src42A (Src oncogene at 42A)

Gene set: adherens junction organization (GO:0034332)
